Organism: Homo sapiens
Source: ChEA3 tissue library, cervix
Content: genes co-expressed with the factor in samples of this tissue

Co-expressed genes (300):
RP11-119J18.1, RP11-113C12.4, ANKRD62P1, TRIM26BP, RP11-100G15.10, RP11-481L19.3, GLUD1P6, DLGAP2, IGKJ4, TMEM238L, UBE2Q2P11, PPP1R2P1, CLDN34, PPP1R2P2, UBE2Q2P6, RP11-303G3.6, RP11-73B2.6, DEFB109B, TRBV27, RP1-131F15.2, RP11-433C9.3, CYP2G1P, RP11-403I13.9, ZNF705A, DEFB109A,
OR2A1, FXYD6-FXYD2, RP11-741G21.1, SHISA6, NTF3, TRGV2, AC090958.5, PTP4A1P6, AC007875.2, CTD-2547E10.6, MRPL42P4, UGT2A3, PPP1R2B, FAM90A12, RP13-210D15.4, RP11-522B15.6, TSPEAR, GCSHP3, ACR, MYCN, RP13-210D15.9, RP11-508N22.9, RP11-885B4.2, MGAM2, CTD-2285G11.1,
RP11-340E6.1, FAM187B2P, NUS1P2, IGKJ1, BMS1P21, CSPG4P5, MUC22, GLUD1P2, AC096579.13, ACSM5P1, DEFB109D, RP5-937E21.8, REG3A, ZNF727, H3P4, INHCAP, ACOT6, AL365273.1, AC023908.1, ANTXRLP1, ACSM5, ZNF729, XKR7, SFTA2, RP11-403I13.4,
SIGLEC6, CADM3, AC004381.8, OR52H2P, RP11-98L12.2, PRSS2, IDSP1, RSU1P3, H3-7, CFAP47, RP11-65B7.2, RP11-15B24.3, GPR79P, RP11-481L19.2, ADH1C, AC005779.2, RP1-172N19.1, RP11-844P9.2, RP11-574E24.3, HMGN2P38, GXYLT1P4, PRSS51, HMGN2P15, RP11-307N16.6, TDH,
RP11-141C7.2, CDR1, IGKJ2, LDC1P, RFLNA, KRT18P60, RP11-211N8.3, GUCY2C, MBL3P, RP11-382B18.5, PGAM2, ADAM20P1, RP11-672F9.1, DPYS, SNX18P26, TRGV1, RP11-182J1.14, KRTDAP, ACSM1, RP11-402G3.3, ADH1A, RP11-262H14.11, CTD-2313N18.7, RP11-690I21.3, FXYD2,
FAM90A2P, OR5BT1P, RP11-343C2.7, FAM3D, AC055876.1, HMGN2P27, PKHD1L1, RP11-266K4.1, CEACAM20, GPAA1P1, RP11-96C23.11, RP11-553K23.2, PFN1P4, OR6F1, LAMP5, AC016582.2, RP11-206L10.8, RP11-404P21.9, CTD-2104P17.1, RNF186, RP11-369J21.13, MRPL35P3, RP11-301M17.1, RP11-166N6.3, RP11-81A22.5,
CCDC179, CA3, SPINK7, SPDYE18, OR5BK1P, SMIM10L2A, PNOC, RAB44, UBE2Q2P16, OR7E101P, PAH, GOLGA8M, SLC6A21P, RP11-236F9.2, TTC36, CYP4F25P, KRT1, OR2A4, ENPP7P3, CYP4F24P, PLAC9, OR52V1P, ERLEC1P1, PGBD4P3, RP6-24A23.6,
PFN1P3, PFN1P8, BP-2171C21.2, MIPEPP3, RPL23AP51, MTTP, RP11-84A14.6, CCDC196, RTL1, SYT14P1, WEE2, RP13-33H18.1, ACSM4, ADAD2, OR5BA1P, LCE3D, SAA2-SAA4, GLUD2, DSG1, CFAP99, RPL13P6, RP11-23J9.7, NRXN1, LINC02572, AC131097.4,
RP11-402G3.5, AP002884.2, TAS2R12P, AC018735.1, ABCB1, TEX26, AC130709.1, PFN1P10, RP13-228J13.10, STAB2, CRNN, RP11-1036E20.7, NKX6-2, ADAMTS19, TBC1D26, IFITM4P, AKAP17BP, UBE2L4, RP11-1223D19.1, FMO2, RP11-505K9.4, DPPA2P4, AC090954.5, HCG22, RP11-474N8.9,
HMGN2P35, RIMBP2, CRHBP, EVX1, ARSL, UGT2B7, SCGB2A2, RPS3AP34, ERICH6, PFN1P6, RP11-586K12.13, GS1-259H13.13, PARP4P3, OR5AH1P, REP15, SMURF2P1, MUC3A, FAM238A, PDZK1P1, CAPN3, SRD5A2, SSPOP, RP11-123K3.4, IL21, AC144568.4,
RP11-848P1.9, RP11-472I20.5, RP11-478C6.2, KCNJ10, IQUB, FAM86FP, KCNK4, MUCL3, KRT2, RBBP4P2, RP11-848G14.2, CH17-385C13.2, LINC02881, RP11-1223D19.2, RP11-613H2.1, CTC-250P20.2, ETDB, CTD-2666L21.1, FAM90A1, RPSAP41, PLGLB2, GRIFIN, SMIM10L2B, ANKFN1, KRT18P12,
AF011889.5, TUBA3D, RNY4P13, PDZRN4, RP5-1059H15.1, AC025263.3, KRTAP5-2, BMS1P7, SIGLEC22P, CYP4A26P, TMC3, FAM91A3P, RP11-343C2.9, RPL13, AC010547.9, KIF28P, SIGLEC17P, MYBPC1, TSSK1B, ADGRF5, PRAC2, LMOD1, CILP, RP4-665N4.4, ITLN2

Transcription factor: CDX1 (caudal type homeobox 1)
